# inositol-1,3,4,5-tetrakisphosphate 5-phosphatase activity

Organism: Bos taurus
Source: Gene Ontology annotations
Aspect: molecular function
Evidence codes: IEA electronic annotation

Catalysis of the reaction: 1D-myo-inositol 1,3,4,5-tetrakisphosphate + H2O = 1D-myo-inositol 1,3,4-trisphosphate + phosphate.

Genes annotated directly (1):
- SYNJ1 (synaptojanin 1): enables, IEA

Identifier: GO:0052659
Synonyms: D-myo-inositol (1,3,4,5)-polyphosphate 5-phosphatase activity; Ins(1,3,4,5)P(4) 5-phosphatase activity; Ins(1,3,4,5)P4 5-phosphatase activity
Parent terms: is a inositol-polyphosphate 5-phosphatase activity; is a inositol tetrakisphosphate phosphatase activity
